Organism: Homo sapiens
Source: Enrichr library DisGeNET
Set type: genes associated with a disease
Resource: https://www.disgenet.org

Genes (14):
- LTBP1 (latent transforming growth factor beta binding protein 1)
- TAB2 (TGF-beta activated kinase 1 (MAP3K7) binding protein 2)
- FBN1 (fibrillin 1)
- LTBP2 (latent transforming growth factor beta binding protein 2)
- MYOM2 (myomesin 2)
- FMOD (fibromodulin)
- LTBP3 (latent transforming growth factor beta binding protein 3)
- SP1 (Sp1 transcription factor)
- FBN2 (fibrillin 2)
- ELN (elastin)
- MMRN1 (multimerin 1)
- DCN (decorin)
- COL1A1 (collagen type I alpha 1 chain)
- BGN (biglycan)

Set: Urinary Stress Incontinence
